Transcription factor: ZNF222 (zinc finger protein 222)
Species: Homo sapiens
Database: ChEA3 tissue library, urinary
Content: genes co-expressed with the factor in samples of this tissue

Co-expressed genes (300):
ZNF30 ZNF45 AC084219.2 SMG8 ZNF146 RRP36 ELL3 ZNF223 ZNF155 CCNC ZHX1-C8orf76 UBA2 NAE1 ZNF607 INTS14 ZNF227 ZNF77 ZNF112 ZNF416 NOL11 RIOK2 NUP88 ZNF576 TFAM SAE1
DDX24 SLC25A17 CTD-2583A14.10 CDK1 POLE2 VBP1 ZNF461 TSR1 RP4-734P14.4 DDX47 MRPS22 WDR75 ZNF622 SCML1 NDC1 RFX6 ATP5MF-PTCD1 TTK ZNF569 NOP2 TOE1 GLMN RP11-108O10.8 CUTC GTF3C3
MASTL DDX23 RFC3 C6orf120 GTPBP4 KIF23 CCDC47 SRPK1 POLR1B ARPC4-TTLL3 TDG EID2 SLC35G1 TRUB1 USP39 RNGTT IL17D RPAP3 ZNF749 MCMBP TRAPPC13 CENPQ MARS1 PSME3 CANX
CCT5 EIF2B3 VRK1 FIGNL1 TARS1 PIGW RP11-564D11.3 XPOT PMF1-BGLAP C10orf95 FUBP3 CCT3 EIF4G1 MCM3 CEBPG HSPA4 CCNE1 PCYOX1L LRR1 ABCE1 SRSF2 DDX20 NOC3L FASTKD5 PSMD12
NSF TAS2R14 CKAP2 SYNCRIP NUP133 ELAC2 ALDH18A1 MPHOSPH6 TCFL5 FANCM PDCD2 ELOVL4 DARS2 KPNA2 BRIX1 MRM3 PDCD2L RAN HMGXB3 AC002985.3 TOP2A CTNNAL1 CCDC138 EFTUD2 FBXO28
NSUN2 E2F6 DHX40 TMX1 ALG8 FANCI ANKRD27 DEPDC1 YRDC SLF1 KRR1 RHOQP1 CSE1L TRIM9 DNM1L SEC23IP MRPS15 SAAL1 TYW2 SHLD1 PES1 RNFT1 HDDC2 COCH GEMIN5
NEDD1 KPNB1 RBM34 COIL BCCIP TOP3A MYBBP1A KIF4A PSMC4 TAF2 EME1 TOB2P1 ACLY GOLGA5 CDC6 PCGF6 NUP58 KIF20B CCT7 ZWILCH DYRK4 AATF S100A6 XPO5 EXOC2
PRMT1 LIPT2 UTP18 RP11-1012A1.4 EIF2S1 ABCB10 DCLRE1A PDCD5 ZNF18 DOLPP1 CTD-2587H24.4 ZBTB33 RP11-715J22.1 TMPO C5orf22 MAP3K7 C10orf88 AIMP1 RAD51AP1 CCDC43 LRIF1 CCT4 LBR PUS7 BUB3
DDIAS BLM GEMIN4 RNF8 KIF11 C17orf58 PUSL1 PRC1 TRIP13 TCP1 HYAL6P HEATR6 OCRL PSMD8 AC068533.7 AARS2 DDOST MAP6D1 GTF3C1 DDX21 GLO1 MRTO4 GLRX3 COG2 CDC123
ORC3 CHURC1-FNTB TOPBP1 ZNF221 PRPF4 PSMD14 SQLE ZNF473 ERCC3 KIAA1586 CDKN3 HS2ST1 SRSF1 MAGOHB SIRPD TRBV8-2 RP11-1365D11.1 ATAD2 YME1L1 BDP1P XRCC6 PDCD11 ZUP1 ASNSD1 PTS
TMEM237 KB-1410C5.4 PTPN11 ALKBH2 NOLC1 RAE1 C1QBP NCAPG ZNF420 GDAP1 PARPBP RP11-380I20.2 ZNF887P ZNF711 VDAC3 SASS6 TXLNG LRRC59 ASIP FTSJ3 RLIG1 EIF3B MCM6 MACROH2A1 CDC23
FANCB CIP2A PEX3 INTS9 VPS33A CCNB1 SLFN11 EXOSC5 SSX2IP YARS2 CTD-2350C19.5 BYSL RP11-578F21.6 PBK KIF20A DHX9 SCML2 RFC5 STIL UQCR10 GDPD1 PHKA1 IARS1 CCT8 BMI1
